Organism: Homo sapiens
Source: ChEA3 tissue library, all tissues
Content: genes co-expressed with the factor in samples of this tissue

Co-expressed genes (300):
RABL6, DNASE1L2, MSLNL, MAP3K12, RNF225, CTB-60B18.10, CSNK1D, SLFNL1, RECQL4, FZR1, EME2, DMPK, MFSD12, FSCN2, RTEL1-TNFRSF6B, SLC35B2, P2RY11, TMEM184A, TIGD5, JMJD8, LRFN4, TMEM120B, RAB11FIP3, WFIKKN1, TAS1R3,
MC1R, ZNF276, RAB26, RHBDF1, PTOV1, SH3PXD2A, GPR179, PAQR4, ZNF446, MCCD1, ATN1, EFEMP2, SPSB2, CGB7, CTU2, FOXD4L4, BRICD5, METRN, KRT8P29, LENEP, MXRA8, BCAR1, ACP4, B3GALT4, HCFC1R1,
VASN, TNS2, SSC5D, PEX39, ST3GAL2, LAMB2, ADGRA2, SYDE1, PLCD3, ARHGEF17, PTGER1, MRNIP, MRC2, ERF, AMH, FREY1, CD151, CNOT12, FKBP10, CDC42EP1, LZTR1, SLC12A4, NCOR2, KAZALD1, DNAAF8,
NFATC4, COL16A1, BGN, LTBP3, C8orf82, COL6A1, MZF1, RP11-551L14.7, PDGFRB, SLC4A2, CHPF, ANTKMT, ZNF324, GGA3, EHD2, GPC1, EPN1, DUS1L, ZBTB12, TEAD3, LTBP4, HAGHL, TIMP2, CICP16, PCOLCE,
MYO1C, MARVELD1, SLC39A13, TNRC18, P2RX2, COL6A2, LZTS2, TSSK5P, COL1A1, TMEM184B, EMILIN1, NFIC, KIRREL1, LOXL1, SCRIB, MED16, OR6L2P, PRSS53, GGCX, FBLN2, BTBD2, SIX5, CIMAP1A, SCARF2, SERPINH1,
ZNF79, CDC42BPB, BCL9L, MSH4, SREBF1, SLC33A2, LRRC24, PODN, PTPN23, LTBP2, AGRN, ACTN4, MRGPRF, CD248, NDST1, B3GNT9, GAS6, CD81, ZNF358, IGFBP4, TRIM41, CFAP410, ARHGAP23, SORBS3, PDLIM7,
CIC, PLXNB2, GPAA1, TMC5, SCAF1, MYL9, MFGE8, SLC38A10, DENND2B, GLI4, ADAMTS10, LRP1, ZNF629, INF2, PIK3R2, ABL1, MROH1, AKT1S1, CDT1, SLC34A3, CASKIN2, ZC3H7B, PTMS, NHERF2, NHSL3,
MLLT1, AEBP1, TRIOBP, CREB3L1, B4GALT2, GIPC1, SLIT3, P3H3, MMP2, SELENON, COL5A1, CEP170B, ZSWIM4, SLC9A5, SEMA3F, TBL3, PRR12, TAOK2, ISLR, NLGN2, TSPAN4, RAB11FIP5, FBLN1, MGAT4B, SKI,
DAPK3, KANK2, PXDN, ADAM33, PARVA, SNX33, RCN3, PLXNA1, PHLDA3, MAP3K6, NIBAN2, MBD3, BMP1, LAMA5, FSTL3, RAI1, IER5L, ZNF865, ECI1, MCRIP2, ZNF205, SLC2A4RG, ZDHHC8, RARG, MAFK,
SH3GLB2, INTS1, DVL3, CENPB, RRAS, CTIF, SLC25A10, INPPL1, ANGPTL2, TSC2, AC004980.7, ADAMTS2, PTK7, RING1, MXRA7, CACNA1H, EVC, DVL2, WASH6P, QRFP, C1R, CUEDC1, SAMD4B, FOXP4, ARHGDIA,
ZNF646, SMTN, COL18A1, SOD3, FSTL1, NFIX, TLCD3A, WIZ, ZCCHC24, FBLN5, MAMDC4, ACAP3, PHLDB1, PCGF2, ADAMTS7, HSD17B1P1, ZSWIM8, RRP7A, RNF40, ARHGAP39, NACC1, LMNA, AP3D1, E4F1, STC2,
MEGF6, RNF224, ITGB5, NCKAP5L, CYTH3, CRIP2, PKD1, CCDC80, ADCY6, TWIST2, PPDPF, AC145212.2, PRR25, LONP1, LOXL2, FGFRL1, ARFGAP1, LRP5, COL12A1, TSPAN9, VWA1, ITGA11, IGFBP6, AKT1, TMEM129

Transcription factor: GLIS2 (GLIS family zinc finger 2)
